Organism: Homo sapiens
Source: TransmiR v3, ChIP-seq

Level 1: binding at a predicted promoter (274):
hsa-let-7c, hsa-mir-10395, hsa-mir-10397, hsa-mir-10398, hsa-mir-103a-1, hsa-mir-10400, hsa-mir-10401, hsa-mir-10522, hsa-mir-10a, hsa-mir-10b, hsa-mir-11401, hsa-mir-1180, hsa-mir-1182, hsa-mir-1200, hsa-mir-1208, hsa-mir-12118, hsa-mir-12119, hsa-mir-12122, hsa-mir-12127, hsa-mir-12128, hsa-mir-12136, hsa-mir-1234, hsa-mir-1248, hsa-mir-1257, hsa-mir-1258,
hsa-mir-125b-2, hsa-mir-1260b, hsa-mir-1272, hsa-mir-129-2, hsa-mir-1293, hsa-mir-1296, hsa-mir-1302-5, hsa-mir-1343, hsa-mir-140, hsa-mir-1469, hsa-mir-1539, hsa-mir-15a, hsa-mir-16-1, hsa-mir-184, hsa-mir-1843, hsa-mir-186, hsa-mir-195, hsa-mir-197, hsa-mir-1972-1, hsa-mir-198, hsa-mir-2276, hsa-mir-2278, hsa-mir-23a, hsa-mir-23b, hsa-mir-24-1,
hsa-mir-24-2, hsa-mir-27a, hsa-mir-27b, hsa-mir-29b-2, hsa-mir-29c, hsa-mir-3064, hsa-mir-30c-1, hsa-mir-30e, hsa-mir-3124, hsa-mir-3128, hsa-mir-3132, hsa-mir-3135a, hsa-mir-3137, hsa-mir-3140, hsa-mir-3145, hsa-mir-3150a, hsa-mir-3155a, hsa-mir-3155b, hsa-mir-3171, hsa-mir-3180-2, hsa-mir-3183, hsa-mir-3185, hsa-mir-3188, hsa-mir-3193, hsa-mir-3202-1,
hsa-mir-320b-2, hsa-mir-337, hsa-mir-339, hsa-mir-342, hsa-mir-345, hsa-mir-3529, hsa-mir-3605, hsa-mir-3611, hsa-mir-3613, hsa-mir-3648-1, hsa-mir-3649, hsa-mir-3678, hsa-mir-3679, hsa-mir-3688-2, hsa-mir-3908, hsa-mir-3913-1, hsa-mir-3913-2, hsa-mir-3925, hsa-mir-3927, hsa-mir-3928, hsa-mir-3936, hsa-mir-3938, hsa-mir-3942, hsa-mir-3945, hsa-mir-3975,
hsa-mir-3978, hsa-mir-4252, hsa-mir-4257, hsa-mir-4276, hsa-mir-4285, hsa-mir-4304, hsa-mir-4329, hsa-mir-4420, hsa-mir-4422, hsa-mir-4442, hsa-mir-4455, hsa-mir-4460, hsa-mir-4466, hsa-mir-4473, hsa-mir-4474, hsa-mir-4477a, hsa-mir-4477b, hsa-mir-4484, hsa-mir-4486, hsa-mir-4496, hsa-mir-4504, hsa-mir-4505, hsa-mir-4508, hsa-mir-4511, hsa-mir-4516,
hsa-mir-4519, hsa-mir-4526, hsa-mir-4632, hsa-mir-4638, hsa-mir-4646, hsa-mir-4647, hsa-mir-4651, hsa-mir-4665, hsa-mir-4668, hsa-mir-4672, hsa-mir-4678, hsa-mir-4687, hsa-mir-4688, hsa-mir-4697, hsa-mir-4699, hsa-mir-4710, hsa-mir-4736, hsa-mir-4738, hsa-mir-4741, hsa-mir-4746, hsa-mir-4749, hsa-mir-4750, hsa-mir-4751, hsa-mir-4755, hsa-mir-4756,
hsa-mir-4761, hsa-mir-4771-2, hsa-mir-4793, hsa-mir-4794, hsa-mir-4795, hsa-mir-4797, hsa-mir-4802, hsa-mir-486-1, hsa-mir-491, hsa-mir-492, hsa-mir-497, hsa-mir-4999, hsa-mir-499a, hsa-mir-5004, hsa-mir-5047, hsa-mir-5087, hsa-mir-5089, hsa-mir-5093, hsa-mir-5188, hsa-mir-5190, hsa-mir-5196, hsa-mir-548a-2, hsa-mir-548aa-2, hsa-mir-548ap, hsa-mir-548f-1,
hsa-mir-548f-3, hsa-mir-548t, hsa-mir-550a-3, hsa-mir-551a, hsa-mir-5581, hsa-mir-5584, hsa-mir-561, hsa-mir-564, hsa-mir-568, hsa-mir-5684, hsa-mir-5687, hsa-mir-5692c-2, hsa-mir-5698, hsa-mir-570, hsa-mir-5705, hsa-mir-5787, hsa-mir-580, hsa-mir-588, hsa-mir-589, hsa-mir-590, hsa-mir-591, hsa-mir-603, hsa-mir-606, hsa-mir-6072, hsa-mir-6076,
hsa-mir-6077, hsa-mir-608, hsa-mir-6081, hsa-mir-6131, hsa-mir-6132, hsa-mir-614, hsa-mir-615, hsa-mir-621, hsa-mir-624, hsa-mir-625, hsa-mir-629, hsa-mir-639, hsa-mir-640, hsa-mir-641, hsa-mir-642b, hsa-mir-6504, hsa-mir-6505, hsa-mir-651, hsa-mir-6511a-2, hsa-mir-6513, hsa-mir-652, hsa-mir-6529, hsa-mir-659, hsa-mir-661, hsa-mir-665,
hsa-mir-670, hsa-mir-6719, hsa-mir-6720, hsa-mir-6724-1, hsa-mir-6724-2, hsa-mir-6724-3, hsa-mir-6751, hsa-mir-6752, hsa-mir-6754, hsa-mir-6755, hsa-mir-6761, hsa-mir-6770-2, hsa-mir-6773, hsa-mir-6779, hsa-mir-6787, hsa-mir-6788, hsa-mir-6800, hsa-mir-6806, hsa-mir-6810, hsa-mir-6829, hsa-mir-6842, hsa-mir-6849, hsa-mir-6853, hsa-mir-6859-1, hsa-mir-6871,
hsa-mir-6877, hsa-mir-6880, hsa-mir-6882, hsa-mir-6883, hsa-mir-6888, hsa-mir-6889, hsa-mir-7108, hsa-mir-7109, hsa-mir-7112, hsa-mir-7151, hsa-mir-7703, hsa-mir-7845, hsa-mir-7846, hsa-mir-7854, hsa-mir-8063, hsa-mir-8071-1, hsa-mir-8072, hsa-mir-8089, hsa-mir-9-1, hsa-mir-922, hsa-mir-934, hsa-mir-939, hsa-mir-9718, hsa-mir-99a

Level 2: binding at a promoter supported by high-throughput data (245):
hsa-let-7a-1 hsa-let-7d hsa-let-7e hsa-let-7f-1 hsa-mir-103a-2 hsa-mir-106b hsa-mir-1178 hsa-mir-1183 hsa-mir-1236 hsa-mir-1243 hsa-mir-1244-1 hsa-mir-1252 hsa-mir-1255a hsa-mir-1255b-2 hsa-mir-125a hsa-mir-1270 hsa-mir-1273d hsa-mir-1273h hsa-mir-1276 hsa-mir-1277 hsa-mir-128-1 hsa-mir-1290 hsa-mir-1291 hsa-mir-1302-4 hsa-mir-1303
hsa-mir-1307 hsa-mir-130b hsa-mir-148b hsa-mir-17 hsa-mir-181a-1 hsa-mir-181a-2 hsa-mir-181b-1 hsa-mir-181b-2 hsa-mir-185 hsa-mir-18a hsa-mir-1913 hsa-mir-194-1 hsa-mir-196a-1 hsa-mir-1976 hsa-mir-19a hsa-mir-19b-1 hsa-mir-20a hsa-mir-21 hsa-mir-215 hsa-mir-218-2 hsa-mir-22 hsa-mir-2277 hsa-mir-2355 hsa-mir-2467 hsa-mir-25
hsa-mir-296 hsa-mir-298 hsa-mir-301a hsa-mir-301b hsa-mir-30a hsa-mir-30b hsa-mir-30c-2 hsa-mir-30d hsa-mir-3115 hsa-mir-3122 hsa-mir-3125 hsa-mir-3153 hsa-mir-3157 hsa-mir-3162 hsa-mir-3163 hsa-mir-3165 hsa-mir-3175 hsa-mir-3177 hsa-mir-3179-1 hsa-mir-3179-4 hsa-mir-3181 hsa-mir-3198-2 hsa-mir-32 hsa-mir-320e hsa-mir-34a
hsa-mir-3652 hsa-mir-3654 hsa-mir-3655 hsa-mir-3656 hsa-mir-3657 hsa-mir-3659 hsa-mir-3909 hsa-mir-3916 hsa-mir-3940 hsa-mir-4258 hsa-mir-4281 hsa-mir-4312 hsa-mir-4315-1 hsa-mir-4315-2 hsa-mir-4421 hsa-mir-4423 hsa-mir-4436b-1 hsa-mir-4438 hsa-mir-4440 hsa-mir-4441 hsa-mir-4444-1 hsa-mir-4449 hsa-mir-4452 hsa-mir-4470 hsa-mir-4479
hsa-mir-4482 hsa-mir-4500 hsa-mir-4512 hsa-mir-4515 hsa-mir-4517 hsa-mir-4518 hsa-mir-4522 hsa-mir-4523 hsa-mir-4525 hsa-mir-454 hsa-mir-4639 hsa-mir-4642 hsa-mir-4676 hsa-mir-4677 hsa-mir-4690 hsa-mir-4691 hsa-mir-4695 hsa-mir-4698 hsa-mir-4721 hsa-mir-4723 hsa-mir-4727 hsa-mir-4729 hsa-mir-4745 hsa-mir-4748 hsa-mir-4753
hsa-mir-4762 hsa-mir-4769 hsa-mir-4774 hsa-mir-4779 hsa-mir-4781 hsa-mir-4796 hsa-mir-4800 hsa-mir-5001 hsa-mir-5088 hsa-mir-5187 hsa-mir-548bb hsa-mir-548e hsa-mir-548h-3 hsa-mir-548o-2 hsa-mir-548p hsa-mir-550a-1 hsa-mir-550a-2 hsa-mir-554 hsa-mir-5682 hsa-mir-5688 hsa-mir-569 hsa-mir-5690 hsa-mir-5695 hsa-mir-5697 hsa-mir-5706
hsa-mir-571 hsa-mir-583 hsa-mir-585 hsa-mir-593 hsa-mir-597 hsa-mir-611 hsa-mir-613 hsa-mir-6133 hsa-mir-616 hsa-mir-630 hsa-mir-637 hsa-mir-638 hsa-mir-642a hsa-mir-643 hsa-mir-648 hsa-mir-6500 hsa-mir-6501 hsa-mir-6508 hsa-mir-6515 hsa-mir-658 hsa-mir-664a hsa-mir-671 hsa-mir-6721 hsa-mir-6728 hsa-mir-6729
hsa-mir-6730 hsa-mir-6731 hsa-mir-6735 hsa-mir-6737 hsa-mir-6739 hsa-mir-6747 hsa-mir-6749 hsa-mir-6750 hsa-mir-6759 hsa-mir-676 hsa-mir-6760 hsa-mir-6762 hsa-mir-6764 hsa-mir-6769a hsa-mir-6774 hsa-mir-6783 hsa-mir-6791 hsa-mir-6793 hsa-mir-6797 hsa-mir-6798 hsa-mir-6799 hsa-mir-6801 hsa-mir-6802 hsa-mir-6803 hsa-mir-6804
hsa-mir-6805 hsa-mir-6816 hsa-mir-6817 hsa-mir-6819 hsa-mir-6823 hsa-mir-6831 hsa-mir-6833 hsa-mir-6834 hsa-mir-6835 hsa-mir-6837 hsa-mir-6839 hsa-mir-6840 hsa-mir-6847 hsa-mir-6851 hsa-mir-6854 hsa-mir-6855 hsa-mir-6862-1 hsa-mir-6873 hsa-mir-6878 hsa-mir-6879 hsa-mir-7-1 hsa-mir-7106 hsa-mir-7113 hsa-mir-7157 hsa-mir-7160
hsa-mir-7162 hsa-mir-761 hsa-mir-769 hsa-mir-7706 hsa-mir-7855 hsa-mir-8066 hsa-mir-8082 hsa-mir-8086 hsa-mir-877 hsa-mir-887 hsa-mir-92a-1 hsa-mir-93 hsa-mir-933 hsa-mir-941-1 hsa-mir-941-2 hsa-mir-941-3 hsa-mir-941-4 hsa-mir-941-5 hsa-mir-942 hsa-mir-99b

Transcription factor: PKNOX1 (PBX/knotted 1 homeobox 1)
